GO0051402 neuron apoptotic process
Mus musculus, miEAA, miRWalk GO mature

microRNAs (28):
mmu-miR-146a-5p, mmu-miR-335-5p, mmu-miR-15a-5p, mmu-miR-26a-5p, mmu-miR-9-5p, mmu-miR-34c-5p, mmu-miR-34a-5p, mmu-miR-30e-5p, mmu-miR-210-3p, mmu-miR-221-3p, mmu-miR-92a-3p, mmu-miR-203-3p, mmu-miR-181a-1-3p, mmu-miR-16-5p, mmu-miR-449a-5p, mmu-miR-135a-5p, mmu-miR-195a-5p, mmu-miR-17-5p, mmu-miR-181b-5p, mmu-miR-425-5p, mmu-let-7b-5p, mmu-miR-20a-5p, mmu-miR-497a-5p, mmu-miR-340-5p, mmu-miR-301b-3p,
mmu-miR-503-5p, mmu-miR-541-5p, mmu-miR-181a-5p
